Complement receptor deficiency
Homo sapiens, Enrichr library Rare Diseases GeneRIF Gene Lists

Set type: genes associated with a disease
Resource: https://www.ncbi.nlm.nih.gov/gene/about-generif

Genes (124):
CXCL12 ANGPT1 CFHR3 CR2 IL23R CUBN FLT3LG FGF8 TLR4 CXCR4 SPI1 BAX LTBR CMIP USP18 SLC35C1 P2RX1 FGFR1 CD59 FLG ITGA2B ROR1 PIGA IL6 CFI
RELA CALR SPRY2 CFHR4 BDKRB1 PLCB3 AKT1 C1QC LGALS9 CD46 SMAD4 BCL2 MBL2 NECTIN4 CYP2J2 C7 PTPN6 FERMT3 ABO AKT2 CPB2 SCARB2 PTPN2 TMPRSS6 AIF1
ITGAX SERPING1 TRPM6 CLEC7A C5 LEP RAC1 SFTPA1 ALOX15 NR1H4 CD99 VSIR IFNA1 IGHG2 NHERF1 C3 MMP17 CX3CR1 F3 C4A HLA-DRB1 CD55 IL23A CD40LG C3AR1
MMP9 FCGR1A CD14 CRP CSF2RA ITGAD C1QA CD93 IL17A LBP IL1A ITGB2 CD68 ITGB3 IFNA2 CFH TLR2 FOXP1 WAS CSF1R NHERF2 C5AR1 CSF3 FCGR2A CSF2
CR1 CFHR1 PREX1 SMAD3 SFTPD CXCR1 APOE FCGR2B FCGR3B ADAM17 PPARD SLAMF7 FCN2 CBLIF LRP1 P2RY1 F13A1 G6PD ITGAM DMBT1 HAVCR2 ARHGAP35 TLR3 CD19
